Set: short phalanx of finger
Species: Homo sapiens
Database: Harmonizome dataset HPO Gene-Disease Associations
Description: Short (hypoplastic) phalanx of finger, affecting one or more phalanges. (Human Phenotype Ontology, HP_0009803)
Link: http://compbio.charite.de/hpoweb/showterm?id=HP:0009803
Set type: phenotype
Association: gene-phenotype associations by mapping disease genes to disease phenotypes
Measurement: association by data aggregation

Genes (128):
- RBM8A (RNA binding motif protein 8A)
- HDAC4 (histone deacetylase 4)
- SLC26A2 (solute carrier family 26 member 2)
- ZBTB20 (zinc finger and BTB domain containing 20)
- NFIX (nuclear factor I X)
- RUNX2 (RUNX family transcription factor 2)
- KCNJ2 (potassium inwardly rectifying channel subfamily J member 2)
- SOX11 (SRY-box transcription factor 11)
- GLI3 (GLI family zinc finger 3)
- IFT122 (intraflagellar transport 122)
- KMT2A (lysine methyltransferase 2A)
- RPS6KA3 (ribosomal protein S6 kinase A3)
- IL11RA (interleukin 11 receptor subunit alpha)
- DDR2 (discoidin domain receptor tyrosine kinase 2)
- ZMPSTE24 (zinc metallopeptidase STE24)
- HOXD13 (homeobox D13)
- PORCN (porcupine O-acyltransferase)
- PCNT (pericentrin)
- PDE4D (phosphodiesterase 4D)
- GPC3 (glypican 3)
- CRKL (CRK like proto-oncogene, adaptor protein)
- EDA (ectodysplasin A)
- FLNA (filamin A)
- B3GAT3 (beta-1,3-glucuronyltransferase 3)
- DPYS (dihydropyrimidinase)
- BMP2 (bone morphogenetic protein 2)
- NPR2 (natriuretic peptide receptor 2)
- SMARCA2 (SWI/SNF related BAF chromatin remodeling complex subunit ATPase 2)
- PIEZO2 (piezo type mechanosensitive ion channel component 2)
- XYLT1 (xylosyltransferase 1)
- EZH2 (enhancer of zeste 2 polycomb repressive complex 2 subunit)
- SLC39A13 (solute carrier family 39 member 13)
- KIF22 (kinesin family member 22)
- RAB3GAP2 (RAB3 GTPase activating non-catalytic protein subunit 2)
- SETBP1 (SET binding protein 1)
- LMNA (lamin A/C)
- EIF4A3 (eukaryotic translation initiation factor 4A3)
- PHF6 (PHD finger protein 6)
- LIFR (LIF receptor subunit alpha)
- EVC2 (EvC ciliary complex subunit 2)
- GATA1 (GATA binding protein 1)
- GDF5 (growth differentiation factor 5)
- BMPR1B (bone morphogenetic protein receptor type 1B)
- ABCC9 (ATP binding cassette subfamily C member 9)
- TBX3 (T-box transcription factor 3)
- WNT5A (Wnt family member 5A)
- TRPS1 (transcriptional repressor GATA binding 1)
- FGFR3 (fibroblast growth factor receptor 3)
- WDR35 (WD repeat domain 35)
- KCNJ8 (potassium inwardly rectifying channel subfamily J member 8)
- COL2A1 (collagen type II alpha 1 chain)
- SOX9 (SRY-box transcription factor 9)
- CREBBP (CREB binding lysine acetyltransferase)
- FLNB (filamin B)
- CTSK (cathepsin K)
- SALL1 (spalt like transcription factor 1)
- BMP4 (bone morphogenetic protein 4)
- H19 (H19 imprinted maternally expressed transcript)
- SNIP1 (Smad nuclear interacting protein 1)
- ADAMTS2 (ADAM metallopeptidase with thrombospondin type 1 motif 2)
- ARHGAP31 (Rho GTPase activating protein 31)
- FBN1 (fibrillin 1)
- B3GALT6 (beta-1,3-galactosyltransferase 6)
- CHST3 (carbohydrate sulfotransferase 3)
- IHH (Indian hedgehog signaling molecule)
- FGFR2 (fibroblast growth factor receptor 2)
- PTCH1 (patched 1)
- SMARCA4 (SWI/SNF related BAF chromatin remodeling complex subunit ATPase 4)
- RIPK4 (receptor interacting serine/threonine kinase 4)
- WDR19 (WD repeat domain 19)
- LBR (lamin B receptor)
- NOTCH2 (notch receptor 2)
- EIF2AK3 (eukaryotic translation initiation factor 2 alpha kinase 3)
- SMARCE1 (SWI/SNF related BAF chromatin remodeling complex subunit E1)
- FAM111A (FAM111 trypsin like peptidase A)
- EVC (EvC ciliary complex subunit 1)
- ARID1B (AT-rich interaction domain 1B)
- EDA2R (ectodysplasin A2 receptor)
- NOTCH1 (notch receptor 1)
- COL11A2 (collagen type XI alpha 2 chain)
- CLCN7 (Cl-/H+ antiporter 7)
- ARID1A (AT-rich interaction domain 1A)
- MED12 (mediator complex subunit 12)
- GGCX (gamma-glutamyl carboxylase)
- EOGT (EGF domain specific O-linked N-acetylglucosamine transferase)
- PIGV (phosphatidylinositol glycan anchor biosynthesis class V)
- RAB33B (RAB33B, member RAS oncogene family)
- RBPJ (recombination signal binding protein for immunoglobulin kappa J region)
- ACAN (aggrecan)
- COL10A1 (collagen type X alpha 1 chain)
- HOXA13 (homeobox A13)
- FGFR1 (fibroblast growth factor receptor 1)
- POC1A (POC1 centriolar protein A)
- STAMBP (STAM binding protein)
- SUFU (SUFU negative regulator of hedgehog signaling)
- WNT7A (Wnt family member 7A)
- TRPV4 (transient receptor potential cation channel subfamily V member 4)
- MAPK1 (mitogen-activated protein kinase 1)
- KDM5C (lysine demethylase 5C)
- DYM (dymeclin)
- G6PC3 (glucose-6-phosphatase catalytic subunit 3)
- JAG1 (jagged canonical Notch ligand 1)
- GJA1 (gap junction protein alpha 1)
- IFT43 (intraflagellar transport 43)
- COMP (cartilage oligomeric matrix protein)
- USP9X (ubiquitin specific peptidase 9 X-linked)
- TBC1D24 (TBC1 domain family member 24)
- DOCK6 (dedicator of cytokinesis 6)
- BCR (BCR activator of RhoGEF and GTPase)
- KAT6B (lysine acetyltransferase 6B)
- PTHLH (parathyroid hormone like hormone)
- MEGF8 (multiple EGF like domains 8)
- EP300 (EP300 lysine acetyltransferase)
- ARSL (arylsulfatase L)
- NHS (NHS actin remodeling regulator)
- MGP (matrix Gla protein)
- IFT140 (intraflagellar transport 140)
- RBBP8 (RB binding protein 8, endonuclease)
- PRKAR1A (protein kinase cAMP-dependent type I regulatory subunit alpha)
- PTCH2 (patched 2)
- FIG4 (FIG4 phosphoinositide 5-phosphatase)
- ROR2 (ROR family WNT receptor 2)
- ADAMTS10 (ADAM metallopeptidase with thrombospondin type 1 motif 10)
- SMARCB1 (SWI/SNF related BAF chromatin remodeling complex subunit B1)
- COL11A1 (collagen type XI alpha 1 chain)
- MIR17HG (miR-17-92a-1 cluster host gene)
- SUMF1 (sulfatase modifying factor 1)
- NOG (noggin)
